Organism: Homo sapiens
Source: miEAA, NPInter mature

microRNAs (127):
- hsa-miR-429
- hsa-miR-190a-5p
- hsa-miR-3168
- hsa-miR-96-5p
- hsa-miR-4291
- hsa-miR-31-3p
- hsa-miR-200c-3p
- hsa-miR-130b-3p
- hsa-miR-320c
- hsa-miR-204-3p
- hsa-miR-892c-3p
- hsa-miR-3149
- hsa-miR-382-5p
- hsa-miR-370-3p
- hsa-miR-4280
- hsa-miR-23c
- hsa-miR-214-5p
- hsa-miR-133b
- hsa-miR-3065-3p
- hsa-miR-182-3p
- hsa-miR-7-2-3p
- hsa-miR-493-5p
- hsa-miR-320d
- hsa-miR-146a-3p
- hsa-miR-1224-3p
- hsa-miR-188-3p
- hsa-miR-301b-3p
- hsa-miR-532-3p
- hsa-miR-203a-3p
- hsa-miR-943
- hsa-miR-215-5p
- hsa-miR-570-3p
- hsa-miR-301a-3p
- hsa-miR-367-3p
- hsa-miR-6835-3p
- hsa-miR-409-5p
- hsa-miR-101-3p
- hsa-miR-548c-3p
- hsa-miR-139-3p
- hsa-miR-33a-3p
- hsa-miR-4263
- hsa-miR-214-3p
- hsa-miR-362-5p
- hsa-miR-3118
- hsa-miR-652-3p
- hsa-miR-185-3p
- hsa-miR-205-5p
- hsa-miR-4735-5p
- hsa-miR-129-5p
- hsa-miR-500b-5p
- hsa-miR-211-3p
- hsa-miR-554
- hsa-miR-212-5p
- hsa-miR-33b-3p
- hsa-miR-23b-3p
- hsa-miR-136-3p
- hsa-miR-375-3p
- hsa-miR-142-3p
- hsa-miR-378a-5p
- hsa-miR-18b-5p
- hsa-miR-29a-3p
- hsa-miR-339-5p
- hsa-miR-577
- hsa-miR-103a-2-5p
- hsa-miR-1306-3p
- hsa-miR-328-3p
- hsa-miR-501-3p
- hsa-miR-488-3p
- hsa-miR-134-5p
- hsa-miR-495-3p
- hsa-miR-543
- hsa-miR-29c-3p
- hsa-miR-9-5p
- hsa-miR-433-3p
- hsa-miR-582-3p
- hsa-miR-6088
- hsa-miR-335-3p
- hsa-miR-378c
- hsa-miR-665
- hsa-miR-219a-5p
- hsa-miR-144-3p
- hsa-miR-542-3p
- hsa-miR-190b-5p
- hsa-miR-320b
- hsa-miR-218-1-3p
- hsa-miR-502-5p
- hsa-miR-192-3p
- hsa-miR-324-3p
- hsa-miR-7-1-3p
- hsa-miR-149-3p
- hsa-miR-299-3p
- hsa-miR-922
- hsa-miR-132-3p
- hsa-miR-18a-3p
- hsa-miR-3136-5p
- hsa-miR-29b-2-5p
- hsa-miR-224-5p
- hsa-miR-135b-5p
- hsa-miR-6893-3p
- hsa-miR-654-3p
- hsa-miR-4277
- hsa-miR-670-5p
- hsa-miR-3117-3p
- hsa-miR-4770
- hsa-miR-761
- hsa-miR-296-3p
- hsa-miR-331-3p
- hsa-miR-4303
- hsa-miR-4644
- hsa-miR-1271-3p
- hsa-miR-4429
- hsa-miR-342-3p
- hsa-miR-130a-3p
- hsa-miR-23a-3p
- hsa-miR-143-3p
- hsa-miR-7153-5p
- hsa-miR-4306
- hsa-miR-323a-3p
- hsa-miR-6866-3p
- hsa-miR-145-3p
- hsa-miR-5195-3p
- hsa-miR-5590-3p
- hsa-miR-217-5p
- hsa-miR-3074-3p
- hsa-miR-200b-5p
- hsa-miR-193b-3p
- hsa-miR-4782-5p

microRNA set: SEC31A
